GO term: P-type potassium transmembrane transporter activity
Species: Xenopus laevis
Database: Gene Ontology annotations
Description: Enables the transfer of a solute or solutes from one side of a membrane to the other according to the reaction: ATP + H2O + K+(out) = ADP + phosphate + K+(in).
Identifier: GO:0008556
Synonyms: ATP-dependent potassium transmembrane transporter activity; K+-transporting ATPase activity; potassium transmembrane transporter activity, phosphorylative mechanism; potassium transporting ATPase activity; potassium-transporting ATPase activity; potassium-uptake-ATPase activity
Parent terms: is a potassium ion transmembrane transporter activity; is a P-type ion transporter activity; is a ATPase-coupled monoatomic cation transmembrane transporter activity
Child terms with annotated genes: P-type sodium:potassium-exchanging transporter activity (5); P-type potassium:proton transporter activity (3)
Aspect: molecular function
Evidence codes: IEA electronic annotation

Genes annotated directly: enables, IEA (9):
- atp4a.S (ATPase H+/K+ transporting subunit alpha S homeolog)
- atp1a1.L (ATPase Na+/K+ transporting subunit alpha 1 L homeolog)
- atp12a.L (ATPase, H+/K+ transporting, nongastric, alpha polypeptide L homeolog)
- atp1a2.L (ATPase, Na+/K+ transporting, alpha 2 polypeptide L homeolog)
- atp1a2.S (ATPase, Na+/K+ transporting, alpha 2 polypeptide S homeolog)
- atp1a3.S (ATPase, Na+/K+ transporting, alpha 3 polypeptide S homeolog)
- atp12a.S (ATPase, H+/K+ transporting, nongastric, alpha polypeptide S homeolog)
- atp1a1.S (ATPase Na+/K+ transporting subunit alpha 1 S homeolog)
- atp1a3.L (ATPase, Na+/K+ transporting, alpha 3 polypeptide L homeolog)
